# RAB6B

Organism: Homo sapiens
Source: Enrichr library huMAP
Set type: proteins that physically interact with the named protein or belong to its complex
Resource: http://proteincomplexes.org/

Genes (9):
- CDH13 (cadherin 13)
- HPCA (hippocalcin)
- L1CAM (L1 cell adhesion molecule)
- NAPB (NSF attachment protein beta)
- NCALD (neurocalcin delta)
- SNAP91 (synaptosome associated protein 91)
- SNCB (synuclein beta)
- STX1B (syntaxin 1B)
- SYN1 (synapsin I)
